Organism: Homo sapiens
Source: Enrichr library Rare Diseases AutoRIF Gene Lists
Set type: genes associated with a disease
Resource: https://amp.pharm.mssm.edu/geneshot/

Genes (26):
TNF ACE DBP ABCA5 POLE PYY SOX10 TG PALM PDF RHO RAN POR AFF1 IL6 PELO ABCF1 ABCD1 CD4 EDNRB CRP MOS MEN1 CEACAM5 HP
TTPA

Set: ABCD syndrome
